Gene set: LINC00251
Species: Homo sapiens
Database: Enrichr library lncHUB lncRNA Co-Expression
Set type: genes whose expression correlates most with the named gene across public RNA-seq samples
Resource: https://amp.pharm.mssm.edu/lnchub/

Genes (100):
- AICDA (activation induced cytidine deaminase)
- BLK (BLK proto-oncogene, Src family tyrosine kinase)
- BORCS8-MEF2B (BORCS8-MEF2B readthrough)
- CAMP (cathelicidin antimicrobial peptide)
- CCDC195 (coiled-coil domain containing 195)
- CCDC54 (coiled-coil domain containing 54)
- CCL17 (C-C motif chemokine ligand 17)
- CCT4 (chaperonin containing TCP1 subunit 4)
- CD27 (CD27 molecule)
- CD40 (CD40 molecule)
- CD72 (CD72 molecule)
- CD79A (CD79a molecule)
- CD79B (CD79b molecule)
- CD83 (CD83 molecule)
- CDC26 (cell division cycle 26)
- CLDN14 (claudin 14)
- CLEC17A (C-type lectin domain containing 17A)
- CNR2 (cannabinoid receptor 2)
- COMMD1 (copper metabolism domain containing 1)
- CORO1A (coronin 1A)
- CORO1B (coronin 1B)
- CPA5 (carboxypeptidase A5)
- CXCR5 (C-X-C motif chemokine receptor 5)
- CYP2D6 (cytochrome P450 family 2 subfamily D member 6 (gene/pseudogene))
- DEMA1 (DPM1 ER membrane anchor 1)
- DNAJC5B (DnaJ heat shock protein family (Hsp40) member C5 beta)
- DTX1 (deltex E3 ubiquitin ligase 1)
- EEFSEC (eukaryotic elongation factor, selenocysteine-tRNA specific)
- EFCAB9 (EF-hand calcium binding domain 9)
- ELL3 (elongation factor for RNA polymerase II 3)
- ESPNL (espin like)
- F9 (coagulation factor IX)
- FCER2 (Fc epsilon receptor II)
- FCRL2 (Fc receptor like 2)
- FCRL3 (Fc receptor like 3)
- GCSAM (germinal center associated signaling and motility)
- GNG8 (G protein subunit gamma 8)
- GRAP (GRB2 related adaptor protein)
- GRAPL (GRB2 related adaptor protein like)
- GRHPR (glyoxylate and hydroxypyruvate reductase)
- HCST (hematopoietic cell signal transducer)
- HMHB1 (histocompatibility minor HB-1)
- HSD11B1 (hydroxysteroid 11-beta dehydrogenase 1)
- IL23R (interleukin 23 receptor)
- IL4 (interleukin 4)
- IZUMO4 (IZUMO family member 4)
- KCNG2 (potassium voltage-gated channel modifier subfamily G member 2)
- LPXN (leupaxin)
- LSM8 (LSM8 homolog, U6 small nuclear RNA associated)
- MAP4K1 (mitogen-activated protein kinase kinase kinase kinase 1)
- MCOLN2 (mucolipin TRP cation channel 2)
- MCTS1 (MCTS1 re-initiation and release factor)
- MEF2B (myocyte enhancer factor 2B)
- MILR1 (mast cell immunoglobulin like receptor 1)
- MMP20 (matrix metallopeptidase 20)
- MOB3C (MOB kinase activator 3C)
- MPP1 (MAGUK p55 scaffold protein 1)
- MS4A1 (membrane spanning 4-domains A1)
- MTHFS (methenyltetrahydrofolate synthetase)
- NCF1 (neutrophil cytosolic factor 1)
- NIBAN3 (niban apoptosis regulator 3)
- NLRP11 (NLR family pyrin domain containing 11)
- OR13C8 (olfactory receptor family 13 subfamily C member 8)
- PBX4 (PBX homeobox 4)
- PCED1B (PC-esterase domain containing 1B)
- PLA2G2D (phospholipase A2 group IID)
- POLD4 (DNA polymerase delta 4, accessory subunit)
- PPM1N (protein phosphatase, Mg2+/Mn2+ dependent 1N (putative))
- PRDM15 (PR/SET domain 15)
- PRPSAP2 (phosphoribosyl pyrophosphate synthetase associated protein 2)
- PTPRCAP (protein tyrosine phosphatase receptor type C associated protein)
- RGS19 (regulator of G protein signaling 19)
- RHOH (ras homolog family member H)
- SAMSN1 (SAM domain, SH3 domain and nuclear localization signals 1)
- SASH3 (SAM and SH3 domain containing 3)
- SERPINA7 (serpin family A member 7)
- SERPINA9 (serpin family A member 9)
- SH2B2 (SH2B adaptor protein 2)
- SH2D4B (SH2 domain containing 4B)
- SHISAL2A (shisa like 2A)
- SHLD1 (shieldin complex subunit 1)
- SMIM18 (small integral membrane protein 18)
- SMIM35 (small integral membrane protein 35)
- SMIM9 (small integral membrane protein 9)
- SPATC1 (spermatogenesis and centriole associated 1)
- SPMIP7 (sperm microtubule inner protein 7)
- ST20 (suppressor of tumorigenicity 20)
- ST20-MTHFS (ST20-MTHFS readthrough)
- STAG3 (STAG3 cohesin complex component)
- TIMM8A (translocase of inner mitochondrial membrane 8A)
- TNFRSF17 (TNF receptor superfamily member 17)
- TRIM42 (tripartite motif containing 42)
- TTLL11 (tubulin tyrosine ligase like 11)
- VPREB3 (V-set pre-B cell surrogate light chain 3)
- WAS (WASP actin nucleation promoting factor)
- XPNPEP2 (X-prolyl aminopeptidase 2)
- YBEY (ybeY metalloendoribonuclease)
- ZC2HC1B (zinc finger C2HC-type containing 1B)
- ZCCHC7 (zinc finger CCHC-type containing 7)
- ZNF563 (zinc finger protein 563)
